Organism: Mus musculus
Source: Gene Ontology annotations
Aspect: molecular function
Evidence codes: IBA biological aspect of ancestor; IEA electronic annotation; IPI physical interaction; ISO sequence orthology

Genes annotated directly (5):
- Acvr1c (activin A receptor, type IC): enables, IEA; ISO
- Cfc1 (cryptic, EGF-CFC family member 1): enables, IBA; ISO
- Cripto (cripto, EGF-CFC family member): enables, IPI with Nodal PMID:12052855; IBA
- Dand5 (DAN domain family member 5, BMP antagonist): enables, IPI with UniProtKB:Q91619 (has input Nodal; part of negative regulation of nodal signaling pathway) PMID:15466485
- Lefty1 (left right determination factor 1): enables, IPI with Nodal PMID:15062104

GO term: nodal binding
Binding to a nodal protein, a member of the transforming growth factor-beta superfamily.
Identifier: GO:0038100
Parent terms: is a protein binding
